protein catabolic process at postsynapse
Homo sapiens, SynGO

GO term: GO:0140249

Annotated genes (3):
- ADAM10 (ADAM metallopeptidase domain 10): PMID 23083742 (intacttissue, cultneuron, nonneuron, confocal, wb, knockout, overexpression, antagonist)
- PSEN1 (presenilin 1): PMID 23083742 (intacttissue, cultneuron, nonneuron, confocal, wb, knockout)
- PSEN2 (presenilin 2): PMID 23083742 (intacttissue, cultneuron, nonneuron, confocal, wb, knockout)
